GO term: carboxylic acid biosynthetic process
Species: Dictyostelium discoideum
Database: Gene Ontology annotations
Description: The chemical reactions and pathways resulting in the formation of carboxylic acids, any organic acid containing one or more carboxyl (-COOH) groups.
Identifier: GO:0046394
Synonyms: carboxylic acid anabolism; carboxylic acid biosynthesis; carboxylic acid formation; carboxylic acid synthesis
Parent terms: is a carboxylic acid metabolic process; is a small molecule biosynthetic process
Child terms with annotated genes: sulfur amino acid biosynthetic process (10); uroporphyrinogen III biosynthetic process (1); serine family amino acid biosynthetic process (11); aromatic amino acid biosynthetic process (1); branched-chain amino acid biosynthetic process (2); dicarboxylic acid biosynthetic process (7); monocarboxylic acid biosynthetic process (80); proteinogenic amino acid biosynthetic process (40); non-proteinogenic amino acid biosynthetic process (6)
Aspect: biological process
Evidence codes: IEA electronic annotation

Genes annotated directly (1):
- bcaA (branched-chain amino acid aminotransferase): involved in, IEA

Further genes annotated to more specific terms (129):
- cutA (fatty acid elongase 3-ketoacyl-CoA synthase)
- ndufab1 (NADH dehydrogenase ubiquinone 1, alpha/beta subcomplex)
- panC (pantoate-beta-alanine ligase)
- DDB_G0289455 (hypothetical protein)
- DDB_G0275269 (hypothetical protein)
- pyd1 (dihydropyrimidine dehydrogenase)
- dcd2A (acid ceramidase)
- pks39 (beta-ketoacyl synthase family protein)
- DDB_G0276337 (AMP-dependent synthetase and ligase domain-containing protein)
- haao (3-hydroxyanthranilate 3,4-dioxygenase)
- pks25 (beta-ketoacyl synthase family protein)
- pah (phenylalanine 4-monooxygenase)
- abhd (abhydrolase domain-containing protein)
- shmt2 (serine hydroxymethyltransferase)
- DDB_G0279137 (methylenetetrahydrofolate reductase)
- accA (acetyl-CoA carboxylase)
- srr (serine racemase)
- pks35 (beta-ketoacyl synthase family protein)
- dcd2B (neutral/alkaline nonlysosomal ceramidase family protein)
- lpd (dihydrolipoamide dehydrogenase)
- pks41 (beta-ketoacyl synthase family protein)
- DDB_G0270030 (hypothetical protein)
- DDB_G0288801 (cytochrome b5 domain-containing protein)
- sre1 (steroid isomerase)
- pks24 (beta-ketoacyl synthase family protein)
- DDB_G0276321 (AMP-dependent synthetase and ligase domain-containing protein)
- aatB (aspartate aminotransferase)
- eloA (GNS1/SUR4 family protein)
- pks13 (beta-ketoacyl synthase family protein)
- DDB_G0267824 (hypothetical protein)
- DDB_G0290089 (hypothetical protein)
- fadA (delta 5 fatty acid desaturase)
- DDB_G0277245 (serine/threonine dehydratase)
- DDB_G0286637 (2-dehydropantoate 2-reductase)
- pks15 (beta-ketoacyl synthase family protein)
- DDB_G0267834 (hypothetical protein)
- DDB_G0286763 (hypothetical protein)
- DDB_G0294553 (delta 5 fatty acid desaturase)
- pks2 (beta-ketoacyl synthase family protein)
- pyd3 (hypothetical protein)
- pks14 (beta-ketoacyl synthase family protein)
- DDB_G0280291 (methenyl tetrahydrofolate cyclohydrolase / NADP-dependent methylene H4F dehydrogenase)
- DDB_G0274669 (hypothetical protein)
- agxt (alanine-glyoxylate aminotransferase)
- gpsn2 (synaptic glycoprotein SC2-like protein)
- serA (3-phosphoglycerate dehydrogenase)
- DDB_G0272012 (GNS1/SUR4 family protein)
- glnA2 (glutamine synthetase type I)
- pks33 (beta-ketoacyl synthase family protein)
- DDB_G0273837 (delta 9 fatty acid desaturase)
- pks23 (beta-ketoacyl synthase family protein)
- pks5 (beta-ketoacyl synthase family protein)
- stlA (beta-ketoacyl synthase family protein)
- pks18 (beta-ketoacyl synthase family protein)
- mecr (2-enoyl thioester reductase)
- DDB_G0273105 (cytochrome b5 domain-containing protein)
- dafE (diaminopimelate epimerase)
- pks21 (beta-ketoacyl synthase family protein)
- pks22 (beta-ketoacyl synthase family protein)
- pks17 (beta-ketoacyl synthase family protein)
- fadB (delta 5 fatty acid desaturase)
- DDB_G0269356 (hypothetical protein)
- pks9 (beta-ketoacyl synthase family protein)
- DDB_G0270312 (GNS1/SUR4 family protein)
- hemD (hypothetical protein)
- glnA1 (glutamate-ammonia ligase)
- DDB_G0289539 (hypothetical protein)
- pks3 (beta-ketoacyl synthase family protein)
- DDB_G0278113 (hypothetical protein)
- mtr (5-methyltetrahydrofolate:L-homocysteine S-methyltransferase)
- DDB_G0270032 (hypothetical protein)
- pks32 (beta-ketoacyl synthase family protein)
- cysA (cystathionine gamma-lyase)
- DDB_G0279211 (cobalamin-independent methionine synthase)
- stlB (beta-ketoacyl synthase family protein)
- pks38 (beta-ketoacyl synthase family protein)
- argD (acetylornithine 5-aminotransferase)
- ddcB (group IV decarboxylase)
- ddcA (Orn/DAP/Arg decarboxylase 2 domain-containing protein)
- kmo (kynurenine 3-hydroxylase)
- serB (phosphoserine phosphatase)
- glnA3 (glutamate-ammonia ligase)
- shmt1 (serine hydroxymethyltransferase)
- kynu (L-kynurenine hydrolase)
- pks26 (beta-ketoacyl synthase family protein)
- pks30 (beta-ketoacyl synthase family protein)
- pks27 (beta-ketoacyl synthase family protein)
- pks28 (beta-ketoacyl synthase family protein)
- argJ (N-acetylglutamate synthetase)
- cysB (cystathionine beta-synthase)
- pks8 (beta-ketoacyl synthase family protein)
- DDB_G0281965 (hypothetical protein)
- DDB_G0294627 (MaoC-like dehydratase domain-containing protein)
- DDB_G0271066 (hypothetical protein)
- DDB_G0269410 (PCA reductase)
- pks19 (beta-ketoacyl synthase family protein)
- DDB_G0287501 (beta-ketoacyl synthase family protein)
- DDB_G0282867 (hypothetical protein)
- argC (N-acetyl-gamma-glutamyl-phosphate reductase)
- selD (selenide water dikinase)
- pks16 (beta-ketoacyl synthase family protein)
- DDB_G0275923 (hypothetical protein)
- pks6 (beta-ketoacyl synthase family protein)
- DDB_G0277569 (GNS1/SUR4 family protein)
- pks31 (beta-ketoacyl synthase family protein)
- pks36 (beta-ketoacyl synthase family protein)
- pks45 (beta-ketoacyl synthase family protein)
- cysK (cysteine synthase)
- asnB (asparagine synthetase)
- argB (N-acetylglutamate kinase)
- aatA (aspartate aminotransferase)
- ptsA (6-pyruvoyltetrahydropterin synthase)
- pks10 (beta-ketoacyl synthase family protein)
- DDB_G0270558 (hypothetical protein)
- argE (acetylornithine deacetylase)
- oatA (ornithine 5-aminotransferase)
- pks29 (beta-ketoacyl synthase family protein)
- pks40 (beta-ketoacyl synthase family protein)
- pks42 (beta-ketoacyl synthase family protein)
- serC (phosphoserine aminotransferase)
- acly (ATP citrate lyase)
- DDB_G0288671 (PCA reductase)
- DDB_G0278683 (hypothetical protein)
- pks7 (beta-ketoacyl synthase family protein)
- asns (asparagine synthetase)
- DDB_G0270106 (hypothetical protein)
- pks44 (beta-ketoacyl synthase family protein)
- pks34 (beta-ketoacyl synthase family protein)
- DDB_G0286679 (hypothetical protein)
